# GO0019886 antigen processing and presentation of exogenous peptide antigen via mhc class ii

Organism: Homo sapiens
Source: miEAA, miRWalk GO mature

microRNAs (114):
- hsa-let-7a-5p
- hsa-let-7b-5p
- hsa-let-7c-5p
- hsa-let-7e-5p
- hsa-let-7f-5p
- hsa-miR-1-3p
- hsa-miR-100-5p
- hsa-miR-101-3p
- hsa-miR-103a-3p
- hsa-miR-106b-5p
- hsa-miR-10a-5p
- hsa-miR-122-5p
- hsa-miR-1226-3p
- hsa-miR-1229-3p
- hsa-miR-124-3p
- hsa-miR-125b-5p
- hsa-miR-1296-5p
- hsa-miR-1301-3p
- hsa-miR-130a-3p
- hsa-miR-130b-3p
- hsa-miR-142-3p
- hsa-miR-145-5p
- hsa-miR-146a-5p
- hsa-miR-146b-5p
- hsa-miR-148a-3p
- hsa-miR-148a-5p
- hsa-miR-148b-3p
- hsa-miR-149-5p
- hsa-miR-155-5p
- hsa-miR-15a-5p
- hsa-miR-15b-5p
- hsa-miR-16-5p
- hsa-miR-17-5p
- hsa-miR-181a-5p
- hsa-miR-181b-5p
- hsa-miR-183-5p
- hsa-miR-185-5p
- hsa-miR-186-3p
- hsa-miR-186-5p
- hsa-miR-18a-3p
- hsa-miR-18a-5p
- hsa-miR-1909-5p
- hsa-miR-192-5p
- hsa-miR-193a-3p
- hsa-miR-193b-3p
- hsa-miR-196a-5p
- hsa-miR-197-3p
- hsa-miR-19b-3p
- hsa-miR-204-5p
- hsa-miR-20a-5p
- hsa-miR-21-5p
- hsa-miR-210-3p
- hsa-miR-215-5p
- hsa-miR-221-3p
- hsa-miR-222-3p
- hsa-miR-224-5p
- hsa-miR-23a-3p
- hsa-miR-23b-3p
- hsa-miR-25-3p
- hsa-miR-25-5p
- hsa-miR-26a-5p
- hsa-miR-26b-5p
- hsa-miR-296-3p
- hsa-miR-30a-5p
- hsa-miR-30b-5p
- hsa-miR-30c-5p
- hsa-miR-30e-5p
- hsa-miR-320a-3p
- hsa-miR-320b
- hsa-miR-324-3p
- hsa-miR-324-5p
- hsa-miR-330-3p
- hsa-miR-330-5p
- hsa-miR-331-3p
- hsa-miR-335-5p
- hsa-miR-339-5p
- hsa-miR-340-5p
- hsa-miR-342-3p
- hsa-miR-34a-5p
- hsa-miR-361-5p
- hsa-miR-373-3p
- hsa-miR-375-3p
- hsa-miR-378a-3p
- hsa-miR-378c
- hsa-miR-423-3p
- hsa-miR-423-5p
- hsa-miR-424-5p
- hsa-miR-425-5p
- hsa-miR-4326
- hsa-miR-455-3p
- hsa-miR-484
- hsa-miR-502-3p
- hsa-miR-503-5p
- hsa-miR-505-3p
- hsa-miR-532-3p
- hsa-miR-605-5p
- hsa-miR-615-3p
- hsa-miR-642a-5p
- hsa-miR-652-3p
- hsa-miR-671-3p
- hsa-miR-7-5p
- hsa-miR-744-5p
- hsa-miR-769-3p
- hsa-miR-877-3p
- hsa-miR-877-5p
- hsa-miR-92a-3p
- hsa-miR-92b-3p
- hsa-miR-93-5p
- hsa-miR-935
- hsa-miR-96-5p
- hsa-miR-98-5p
- hsa-miR-99a-3p
- hsa-miR-99a-5p
- hsa-miR-99b-5p
